# Proctocolitis

Organism: Rattus norvegicus
Source: Rat Genome Database disease ontology annotations
Evidence codes: ISO sequence orthology

Inflammation of the RECTUM and the distal portion of the COLON.

Genes annotated directly (1):
- Il1rn (interleukin 1 receptor antagonist): ISO PMID:9802632

Identifier: DOID:9001164
Synonyms: Hemorrhagic Proctocolitis; Hemorrhagic Rectocolitis; Proctosigmoiditis; Rectocolitis; Rectosigmoiditis; Ulcerative Proctocolitides
Parent terms: is a colitis; is a sigmoid disease; is a proctitis
